Grb2-EGFR complex
Mus musculus, Gene Ontology annotations

A protein complex that contains the epidermal growth factor receptor (EGFR) and Grb2, and is involved in linking EGFR activation to the p21-Ras pathway.

Identifier: GO:0070436
Parent terms: is a plasma membrane protein complex
Aspect: cellular component
Evidence codes: IEA electronic annotation; ISO sequence orthology

Genes annotated directly (2):
- Grb2 (growth factor receptor bound protein 2): part of, IEA; ISO
- Tnk2 (tyrosine kinase, non-receptor, 2): part of, ISO
